bradykinin receptor binding
Rattus norvegicus, Gene Ontology annotations

Binding to a bradykinin receptor.

Identifier: GO:0031711
Parent terms: is a G protein-coupled receptor binding
Child terms with annotated genes: B2 bradykinin receptor binding (1)
Aspect: molecular function
Evidence codes: ISO sequence orthology

Genes annotated directly (2):
- Agtr1a (angiotensin II receptor, type 1a): enables, ISO
- Ace (angiotensin I converting enzyme): enables, ISO

Further genes annotated to more specific terms (1):
Adrb2
